Organism: Xenopus tropicalis
Source: Gene Ontology annotations
Aspect: biological process
Evidence codes: IEA electronic annotation

Genes annotated directly: acts upstream of or within, IEA (10):
- chst11
- LOC100497654
- chst8
- nans (N-acetylneuraminate synthase)
- chst12
- chst9l.4
- chst13
- chst10
- chst14
- chst9l

Further genes annotated to more specific terms (39):
pck2, gbe1, LOC116406747, gyg1, st6galnac1, rgn, g6pc1.3, g6pc1.2, vax2, sord, has2, pc, fbp1, ppargc1a, g6pc3, mgat2l, gpi, mpdu1, has-rs, pgp, fbp1l, tpi1, chst15, epm2a, LOC101733882,
b3galt1, agl, pgk1, pck1, has1, mgat2, ppp1r3c, ugp2, gys2, gyg2, zbtb40, gys1, g6pc1, fbp2

GO term: carbohydrate biosynthetic process
The chemical reactions and pathways resulting in the formation of carbohydrates, any of a group of organic compounds based of the general formula Cx(H2O)y.
Identifier: GO:0016051
Synonyms: anabolic carbohydrate metabolic process; anabolic carbohydrate metabolism; carbohydrate anabolism; carbohydrate biosynthesis; carbohydrate formation; carbohydrate synthesis
Parent terms: is a carbohydrate metabolic process; is a biosynthetic process
Child terms with annotated genes: polysaccharide biosynthetic process (14); oligosaccharide biosynthetic process (5); alditol biosynthetic process (3); monosaccharide biosynthetic process (19)
